Organism: Canis lupus familiaris
Source: Gene Ontology annotations
Aspect: biological process
Evidence codes: IEA electronic annotation

Genes annotated directly (1):
- KIF19 (kinesin family member 19): involved in, IEA

GO term: plus-end specific microtubule depolymerization
The removal of tubulin heterodimers from the plus end of a microtubule.
Identifier: GO:0070462
Parent terms: is a microtubule depolymerization
